plcd1
Homo sapiens, Harmonizome dataset GeneRIF Biological Term Annotations

phospholipase C, delta 1. This gene encodes a member of the phospholipase C family. Phospholipase C isozymes play critical roles in intracellular signal transduction by catalyzing the hydrolysis of phosphatidylinositol 4,5-bisphosphate (PIP2) into the second messengers diacylglycerol (DAG) and inositol triphosphate (IP3). The encoded protein functions as a tumor suppressor in several types of cancer, and mutations in this gene are a cause of hereditary leukonychia. Alternatively spliced transcript variants encoding multiple isoforms have been observed for this gene. [provided by RefSeq, Dec 2011] (NCBI Entrez Gene Database, 5333)

Set type: biological term
Association: gene-biological term associations from literature-supported statements describing functions of genes
Measurement: association by literature curation

Genes (3):
PLCD3 PLCD1 PLCE1
